Organism: Mus musculus
Source: MSigDB 2026.2.Mm, Mammalian Phenotype Ontology

Members (12):
- Adamts20 (ADAM metallopeptidase with thrombospondin type 1 motif 20)
- Dock7 (dedicator of cytokinesis 7)
- Edn3 (endothelin 3)
- Ednrb (endothelin receptor type B)
- Frem2 (Fras1 related extracellular matrix protein 2)
- Kit (Kit proto-oncogene receptor tyrosine kinase)
- Kitl (kit ligand)
- Mitf (melanogenesis associated transcription factor)
- Nsdhl (NAD(P) dependent steroid dehydrogenase-like)
- Pax3 (paired box 3)
- Snai2 (snail family zinc finger 2)
- Sox10 (SRY (sex determining region Y)-box 10)

Gene list: MP_VARIABLE_BODY_SPOTTING
the appearance of patches of white fur at random on the coat
Exact source: MP:0002940
